Relations of Saccharomyces cerevisiae SEN1 in curated interaction databases, through Pathway Commons

SEN1 interacts with AAC1 (IntAct) [PMID 18342605]; AAR2 (IntAct) [PMID 16429126]; CCR4 (BioGRID) [PMID 29158339]; CCT3 (IntAct) [PMID 19536198]; CCT4 (IntAct) [PMID 19536198]; CCT8 (IntAct) [PMID 19536198]; CDC73 (IntAct) [PMID 16554755, 18342605]; CTR9 (IntAct) [PMID 16554755, 18342605]; DSN1 (BioGRID) [PMID 21107429]; FPR3 (IntAct) [PMID 18342605]; GAR1 (IntAct) [PMID 18342605]; GBP2 (IntAct) [PMID 18342605]; HAS1 (IntAct) [PMID 18342605]; IMD3 (IntAct) [PMID 16429126]; IMD4 (IntAct) [PMID 16429126]; IMP4 (BioGRID) [PMID 21724601]; KRI1 (IntAct) [PMID 18342605]; KRR1 (IntAct) [PMID 18342605]; LEO1 (IntAct) [PMID 16554755, 18342605]; LSG1 (IntAct) [PMID 18342605]; LSM6 (IntAct) [PMID 18342605]; LSM8 (IntAct/BioGRID) [PMID 10900456]; MRT4 (IntAct) [PMID 18342605]; MSL1 (IntAct) [PMID 16429126]; NAB2 (BioGRID) [PMID 19840948].
SEN1 interacts with NHP2 (IntAct) [PMID 18342605]; NOP10 (IntAct) [PMID 18342605]; NOP2 (IntAct) [PMID 18342605]; NOP56 (IntAct) [PMID 18342605]; NOP58 (IntAct) [PMID 18342605]; NOP9 (IntAct) [PMID 18342605]; NRD1 (IntAct/BioGRID) [PMID 16427013, 16429126, 18342605, 22286094, 24196955, 25877920 and 1 more]; NRP1 (IntAct) [PMID 16429126]; PAB1 (IntAct/BioGRID) [PMID 16429126, 18342605]; PAF1 (IntAct/BioGRID) [PMID 16554755, 18342605]; PAN2 (IntAct) [PMID 16429126]; PUS7 (IntAct) [PMID 16429126]; PWP1 (IntAct) [PMID 18342605]; RAD1 (IntAct/BioGRID) [PMID 11805837]; RAD2 (IntAct/BioGRID) [PMID 15121901, 22286094, 27179024]; RPF2 (IntAct) [PMID 18342605]; RPL28 (BioGRID) [PMID 22028667]; RPL30 (BioGRID) [PMID 22028667]; RPL7A (IntAct) [PMID 16429126]; RPS12 (BioGRID) [PMID 22028667]; RPS13 (BioGRID) [PMID 22028667]; RPS20 (IntAct) [PMID 16429126]; RPS5 (BioGRID) [PMID 22028667]; RRP12 (IntAct) [PMID 18342605]; RRS1 (IntAct) [PMID 18342605].
SEN1 interacts with RTF1 (IntAct) [PMID 16554755]; SLU7 (BioGRID) [PMID 11290703]; SNU13 (IntAct) [PMID 18342605]; SRP68 (IntAct) [PMID 18342605]; SRP72 (IntAct) [PMID 18342605]; SSA1 (IntAct) [PMID 16429126, 19536198]; SSA2 (IntAct) [PMID 19536198]; TIF1 (IntAct) [PMID 16429126]; TPI1 (BioGRID) [PMID 22028667]; XRN1 (IntAct) [PMID 16429126, 18342605].
SEN1 is in a complex with NRD1 (IntAct) [PMID 14681455, 25650800].